otitis externa
Homo sapiens, Alliance of Genome Resources disease annotations

An external ear disease that involves inflammation of the outer ear and ear canal. It can be caused by active bacterial or fungal infections.

Identifier: DOID:9463
Synonyms: external otitides; external otitis; swimmer's ear
Parent terms: is a external ear disease; is a Otitis
Evidence codes: IEP expression pattern

Associated genes (1):
- CRP (C-reactive protein): marker, IEP PMID:22032882
